# 6-pyruvoyl-tetrahydropterin synthase deficiency

Organism: Homo sapiens
Source: Enrichr library Rare Diseases AutoRIF ARCHS4 Predictions
Set type: genes associated with a disease
Resource: https://amp.pharm.mssm.edu/geneshot/

Genes (200):
MASP2 AMBP HP ETNPPL SLC10A1 APOC1 MLXIPL UROC1 PCBD1 ACOX2 ABCG8 PON1 G6PC1 ORM2 HAO1 CYP2C8 ITIH1 AGXT2 F7 CFHR5 APOA2 GYS2 FGA APOA5 MAT1A
CYP4A11 APCS UGT1A9 HSD17B6 CFAP61 MTND4P20 CYP2C9 GLS2 C4BPA CYP2C18 MBL2 BHMT SLC27A2 DPYS ABCC2 INHBC FMO5 ADH6 CES1 HABP2 KLKB1 APOC3 AADAC SERPINC1 SERPINA5
ASGR2 CYP2A6 ALB LPA SLC2A2 AGT OTC C3P1 AKR1C4 UGT2B7 ABCC6 RGN TM4SF5 CP CYP2B6 SLC22A7 ADH1C RP4-608O15.3 F9 SULT2A1 GATM ITIH4 RBP4 RP11-407N17.3 SLCO1B1
ACOT12 DMGDH SV2B AOX1 HYAL1 A1CF SLC28A1 HAO2 EHHADH F10 ABCG5 SERPINF2 C8A UGT2B4 CFHR2 TF F11 CFHR1 SEC16B F12 AFM ARG1 GJB1 HGFAC ANG
SERPINA4 FTCD CTSF APOH SAA4 FGL1 PROC C6 MST1 PROS1 CFI ACSM2A HGD GLYAT C4A ACSM5 NR1H4 OGDHL ITIH2 RNF128 C2 UGT2B15 HRG SERPIND1 CFH
CYP4A22 EPHX1 F13B ADH4 CFB CYP8B1 PCSK6 UGT1A3 CPN2 ASGR1 ALDH1L1 TDO2 SHMT1 VTN ABCB4 NTSR2 GC SERPINA7 SLC25A47 F5 HPX ALDH4A1 BHMT2 ACSM2B HPN
SERPINA1 ITIH3 KNG1 TAT BAAT PLGLB2 FMO3 CFHR3 GOLT1A PC HPR APOF SERPINA10 GBP7 CYB5A ORM1 SLC38A3 ADH1A PRODH2 GLYATL1 ABCB11 C8B UGT1A1 APOC4-APOC2 UGT2B10
UGT1A4 PIPOX SLC38A4 C9 CFHR4 ARSL HPD CYP2D6 FGB C2orf72 MAOB C3 SERPINA11 FGG PLG AGXT ANGPTL3 CYP2E1 CPB2 SLC22A1 C5 TMPRSS6 HNF4A APOC2 F2
